# Leber congenital amaurosis 15

Organism: Rattus norvegicus
Source: Rat Genome Database disease ontology annotations
Evidence codes: ISO sequence orthology

A Leber congenital amaurosis that has material basis in mutation in the TULP1 gene on chromosome 6p21.3.

Genes annotated directly (1):
- Tulp1 (TUB like protein 1): ISO from OMIM; ISO from ClinVar PMID:10549638

Identifier: DOID:0110189
Synonyms: LCA15
Parent terms: is a autosomal recessive disease; is a Leber congenital amaurosis
